Gene set: 19351829-SuppTableC
Species: Homo sapiens
Database: Harmonizome dataset GeneSigDB Published Gene Signatures
Study: PMID:19351829
Link: http://genesigdb.org/genesigdb/signaturedetail.jsp?signatureId=19351829-SuppTableC
Set type: PubMedID
Association: gene-PubMedID associations by PubMedID of publication reporting gene signature
Measurement: association by data aggregation

Genes (166):
MAGED1, PCYT1B, NAV2, COL9A3, MTCL2, CCDC78, USP9X, SEPSECS, SLC20A1, DNAJA4, PKP4, ECHDC2, CDKN1C, BLOC1S4, MYBL1, GPRASP1, ZXDC, RTN4, CLIP1, PNPLA4, ZNF496, ARHGAP21, SEC61B, DDX17, COX18,
VWA1, NRXN1, ARL9, ACSL3, DLAT, UQCC6, FGFR3, PPP4R4, FUS, CRLS1, LAMA5, TOP2A, TFAP2E, HAGHL, PSD3, SLC44A2, CEP68, MRTFB, USP31, NIPBL, RSL24D1, PPP1R12A, SNTA1, RALGAPA1, SPON2,
KIF19, KMT2C, FAM110A, PLXNB2, LOXL4, ZC3H7A, WASHC4, SPON1, EPHA8, LNPEP, ITPR2, MRPL48, PAQR3, COMMD1, PPID, AMN, SLC7A11, GNG8, GAB3, KDM6A, TAF1D, ASPNAT, TRIO, PHETA2, CENPI,
COX4I2, MXRA5, HDAC6, ARID1B, ESRRB, ZNF224, EFHC2, PXMP4, NPHP3, SRPK3, KCNQ1OT1, RPL23AP1, CDKAL1, BDKRB1, MED14, MYT1, UMODL1, ARSD, MOSMO, ABTB1, JMJD1C, BHLHE41, NEAT1, RNF213, ZNF75A,
SLC75A1, MUM1, GPD2, DUOX1, CARHSP1, MSH4, CABIN1, RCHY1, OPRK1, SRP54, PDPK1, CST3, NAF1, PARP9, FMR1, MPI, FZD10, DDR1, CCP110, RASA2, TSPAN7, VPS37D, ACKR3, COMMD8, NFATC2IP,
RNF125, PLA2G12A, MIMS2, METTL9, KREMEN1, C1QL1, ARHGEF4, RABGAP1, SCGB1D1, PGF, SMG1, CASK, SHD, CLASP1, DERA, DEXI, ATG16L2, SRGAP2, KANK2, XIAP, TRHDE, MPPED1, POLA1, TGFBR1, OAF,
HHAT, CCNY, BMPR1B, WNT4, ATP2B3, PAN3, STK35, L1CAM, OLFML2A, OTUD4, RSPO4, CDK17, HELLS, KIAA1217, F2R, SUN1
